Set: TE-4
Species: Homo sapiens
Database: Harmonizome dataset COSMIC Cell Line Gene CNV Profiles
Description: A immortal human esophagus-derived cell line cell that has the characteristics: Human cell line derived from esophageal cancer. Highly differentiated squamous cell carcinoma.TKG0255(Deposited from Tohoku Univ.). (Cell Line Ontology, CLO_0051377)
Set type: cell line
Association: gene-cell line associations by copy number variation of gene across cell lines
Measurement: copy number variation by microarray

High copy number (959):
FTCDNL1, SCGB1A1, ASRGL1, SCGB1D4, NUS1, SATB2, VGLL2, AHNAK, SLC35F1, C2orf69, TSPAN18, PLN, SCGB2A2, BRD7P3, CEP85L, SATB2-AS1, MAIP1, TYW5, LOC100507384, TP53I11, CHST1, MADD, EVX2, ACCS, ARFGAP2,
MIR4688, FREY1, FNBP4, HSD17B12, BNIP2, FAM180B, DDB2, C11orf96, NR1H3, PHF21A, GSN, EXT2, SCYL1, ACP2, DENND1A, LDHAL6B, ARHGAP1, ALKBH3, LTBP3, SLC35C1, NDUFS3, HOXD8, HOXD9, C1QTNF4, HOXD4,
HOXD1, HOXD3, KBTBD4, ACCSL, ZNF408, MAPK8IP1, CD82, LINC02716, ATP5MC3, MYO1E, SLC39A13, PRDM11, LOC221122, MIR3128, MALAT1, HOXD11, GTF2A2, HOXD10, HOXD13, HOXD12, FAM81A, ANXA2, DGKZ, AGBL2, CHRM4,
RFX6, LOC100130691, ATG13, MYBPC3, NUP160, RAB14, HOXD-AS2, CRB2, MIR1246, PSMC3, MIR601, PEX16, F2, FOXB1, ATF2, RAPSN, CRY2, MIR2116, MIR3160-1, MIR3160-2, CELF1, MIR10B, STOM, MTCH2, UBE2E3,
PTPMT1, GCNT3, ALX4, GGTA1P, SPI1, CNTRL, MIR933, GPRC6A, PACSIN3, SEC14L1P1, AGPS, HNRNPA3, CREB3L1, MTX2, MDK, IFT70B, SYT13, IFT70A, LARGE2, LNPK, MIR4437, TP53I13, RORA, DAB2IP, NDUFA8,
MAJIN, BATF2, BLMH, ABHD15, CKAP5, MIR5582, KRT18P55, TMIGD1, GOSR1, OR1L8, MIR3184, PPY2P, KHNYN, DHRS1, TTLL11, NAALADL1, SLC6A4, EFCAB5, POLA2, TM7SF2, AP1G2, MIR600HG, RBM18, RIPK3, CPD,
ZNHIT2, ADCY4, MRPL49, MIR423, GPHA2, SNORD67, VPS51, CSTPP1, ZFPL1, ARL2, NSRP1, CMA1, STRBP, SYVN1, LHX6, MRRF, OR1J4, OR1N1, OR1N2, ZNF804A, CAPN1, CDCA5, LTB4R2, NYNRIN, SPDYC,
LTB4R, MORN5, GIT1, LRP4, FAU, DHRS2, SDR39U1, SAC3D1, LRP4-AS1, MIR4478, CIDEB, TMEM97, KHDRBS2, IFT20, JPH4, OR1J2, SLC22A20P, OR1J1, NFATC4, ARL2-SNX15, PTGS1, NOP9, CBLN3, PPP2R5B, SLC46A1,
CERKL, CCDC7, PLEKHA3, FKBP7, ANKRD13B, PRKRA, TTN-AS1, ITGA4, NEUROD1, MIR208B, PJVK, NGDN, OR4K17, NUP35, SSH2, NCKAP1, TNFAIP1, NUFIP2, CCDC141, TTN, ZNF385B, OSBPL6, POLDIP2, ITPRID2, VMA12,
CORO6, PPP1R1C, DUSP19, FRZB, MIR4723, PYY2, PDE11A, ZFHX2, MIR4523, NLK, CTSG, RBM45, STXBP6, SEBOX, PDE1A, MIR548N, GZMB, GZMH, SESTD1, VTN, SARM1, THTPA, ITGB1, OR4L1, DNAJC10,
CRYBA1, OR4N5, PROCA1, ATP1A1, NEK8, EFS, SFRP4, FSIP2, PIPOX, TLCD1, MYH7, GPR141, MYO18A, SNORD42A, RPL23A, SNORD42B, EPDR1, BCL2L2, ZSWIM2, TAOK1, MYH6, SNORD4A, IL25, CMTM5, STARD3NL,
SNORD4B, RAB34, BLTP2, SLC13A2, MIR320B1, PPP1R3E, HOMEZ, TRAF4, PABPN1, BCL2L2-PABPN1, NME8, MIR208A, SLC22A17, CD101, CD2, NRP1, VTCN1, BLVRA, RSKR, AEBP1, ALDOC, MIR451B, MIR4732, POLD2, NUDCD3,
POLR2J4, NPC1L1, PTGFRN, POLM, RASA4CP, MIR942, DBNL, LINC00957, MYO1G, MIR4307, FLOT2, ERAL1, RAMP3, URGCP, AMPH, SPAG5, MYL7, ANLN, PSMA2, DDX56, SPAG5-AS1, TRIM45, MIR3943, AOAH-IT1, MRPL32,
GLI3, HECW1, TTF2, FOXN1, GCK, MATCAP2, OGDH, STK17A, SNORA5C, ELMO1, CAMK2B, COA1, PLXDC2, SNHG15, SNORA5B, MRPS24, UBE2D4, CCM2, CFAP144P1, NACAD, FASTKD4, LOC100506895, PIGS, MIR451A, MIR144,
MIR1200, URGCP-MRPS24, DHRS13, SEZ6, SDF2, MAN1A2, EEPD1, SUPT6H, UNC119, YKT6, MIR4649, HERPUD2, SPDYE1, AOAH, C7orf25, FAM222B, PGAM2, VPS41, TMED4, SEPTIN7, NPSR1-AS1, ADAP1, IGFBP3, POU6F2-AS1, CHLSN,
GET4, BMPER, GPR146, IGFBP1, H2AZ2, ZMIZ2, DPY19L1, COX19, PURB, DPY19L2P1, PPIA, MAB21L3, TBX20, NPSR1, CYP2W1, LOC401324, SUN1, PHF12, DNAAF5, MIR339, LINC00838, CCS, MPLKIP, ZDHHC24, LOC100130673,
CDK13, LOC646999, SEPTIN7P2, BBS1, CTSF, ITPRID1, POU6F2, RALA, PPP1R17, YAE1, CCDC87, LSM5, RP9P, RBM14, ACTN3, ADCY1, MIR3146, INHBA-AS1, ZNRF2P1, DPP3, TMEM196, DPY19L1P2, RBM4B, RBM4, INHBA,
PDE1C, RBM14-RBM4, KBTBD2, CDC14C, SPTBN2, MIR550B2, MIR550A2, POLR1F, LRFN4, RCE1, FIGNL1, TWIST1, FERD3L, G2E3, RHOD, SYT12, PC, VWC2, C11orf86, TOP6BL, IKZF1, COCH, LOC100130987, SPMIP7, LOC100506071,
ANKRD13D, POLD4, PPP1CA, CLCF1, SSH3, TBC1D10C, SCFD1, GRK2, DDC, ZPBP, RAD9A, FOXG1, CFL2, PTPRCAP, CABP2, AP4S1, SNX13, PRKD1, AIP, CABP4, MIR624, RPS6KB2, LINC01551, PRPS1L1, CARNS1,
KDM2A, TMEM134, PITPNM1, CDK2AP2, HDAC9, EGLN3, CORO1B, GPR152, GRB10, IGBP1P1, NDUFV1-DT, NDUFV1, SRP54, EAPP, SNX6, LINC00639, FAM177A1, BAZ1A, GSTP1, HECTD1, STRN3, SPTSSA, MIR548AI, PSMA6, ICA1,
SLC45A4, PPP2R3C, COBL, PRORP, AHR, NXPH1, CLEC14A, SSTR1, MIR4503, GPR33, DTD2, STAC2, RPL19, CACNB1, AKAP6, FOXA1, HEATR5A, NFKBIA, RALGAPA1, LINC00609, AGR3, PTCSC3, ARHGAP5, INSM2, NUBPL,
ETV1, AGR2, CRPPA, SCIN, ARL4A, TTC6, BRMS1L, ARHGAP5-AS1, TSPAN13, NKX2-1, SNX16, CHRAC1, CHMP4C, NADSYN1, VWDE, SLC25A21-AS1, MIPOL1, AGMO, SOSTDC1, DENND3, SLC10A5, LRRC72, NKX2-8, ZFAND1, IMPA1,
PAX9, TMEM106B, MEOX2, ANKMY2, PMP2, FLJ42102, MRPS28, POM121L12, FABP5, FABP4, AGO2, FBXL20, HEY1, STMN2, FABP12, MED1, MBIP, THSD7A, FABP9, DHCR7, SFTA3, MIR5708, DGKB, PAG1, KCNK9,
PER3P1, TPD52, ZBTB10, TRAPPC9, SLC25A21, PTK2, ZNF704, COL22A1, DPPA3, HPVC1, FAM135B, VSTM2A, ST3GAL1, CDK12, SHANK2-AS3, MIR3664, VOPP1, LRRC14B, NEUROD2, PLEKHG4B, MIR4457, SDHA, AHRR, LOC100506688, CLPTM1L,
LANCL2, MIR4635, SEC61G, IRX4, CCDC127, SLC12A7, EXOC3-AS1, PDCD6, NKD2, MRPL36, PPP1R1B, NDUFS6, CEP72, SLC6A19, HHLA1, MIR4277, TRIP13, TPPP, SLC9A3, SLC9A3-OT1, MED30, MIR4456, SLC30A8, EXOC3, LOC100996325,
TNFRSF11B, SLC6A18, MAL2, SDHAP3, SLC6A3, TERT, LOC728613, COLEC10, LPCAT1, STARD3, EFR3A, EGFR-AS1, OC90, CCN3, TCAP, ENPP2, PNMT, DSCC1, SAMD12-AS1, EGFR, TAF2, MIR4728, EXT1, MIEN1, ASAP1-IT1,
ERBB2, MIR5194, GRB7, PGAP3, ASAP1, IKZF3, CYRIB, ADCY8, ZHX2, IL7R, SACK1A, SAMD12, RICTOR, GSDMC, FYB1, DERL1, SACK1A-AS1, DAB2, C9, SPEF2, GHR, FBXO4, OXCT1, RIMOC1, MIR4663,
OSMR, CAPSL, DEPTOR, C8orf76, KLHL38, CCDC152, RANBP3L, MIR580, RNF139, LMBRD2, UGT3A2, SELENOP, UGT3A1, SKP2, TTC23L, HAS2-AS1, TYW2, ZHX1, AGXT2, BRIX1, HAS2, DNAJC21, NTAQ1, MTBP, PRLR,
ATAD2, FBXO32, RAI14, RAD1, SNTB1, TMEM65, MTSS1, ANXA13, TATDN1, NDUFB9, COL14A1, FER1L6-AS1, FAM91A1, MRPL13, ZNF572, SNORA31, SQLE, FER1L6, WASHC5, NSMCE2, TRIB1, CCDC26, LINC00861, SNORA25, LRATD2,
DCBLD1, GOPC, MIR670, ROS1, MIR129-2, API5, TTC17, HNRNPKP3, FRMD8, AMBRA1, NEAT1, HARBI1, SLC25A45, OR4X2, OR4A47, DPF2, OR4C45, PTPRJ, OR4X1, OR4B1, NFE2L2, TIGD3, OR4S1, OR4C3, TARP,
PSPC1, ZMYM2, MPHOSPH8, ZMYM5, RC3H2, PDCL, SNORD90, OR1K1, LOC646813, OR5C1, GPR21, OR1L4, ZEB1, KIF5B, RAI1, OR1L6, OR1L1, OR1L3, SMCR5, RABGAP1, CDC42EP2, OR1Q1, FLII, ZBTB6, EPC1,
TOM1L2, LLGL1, ZBTB26, ALKBH5, PEMT, MIR33B, ARHGAP12, OR1B1, SREBF1, ZEB1-AS1, KRT16P1, TRGC2, LOC441601, USP32P1, TRPV2, SNORD49A, TNFRSF13B, KRT16P2, UBB, FBXW10B, ZNF287, CENPV, CCDC144A, ZNF624, SNORD49B,
FAM106C, MIR4444-1, MIR1288, MPRIP, NT5M, WSB1, ZNF286A, MEIS3P1, SHMT1, COX10, MED9, MYO15A, TRIM64C, GID4, DRC3, HS3ST3B1, PLD6, COPS3, ATPAF2, LOC100507205, EVPLL, DRG2, FOLH1, SMCR8, TRIM49B,
FLCN, RASD1, MGC12916, COX10-DT, CDRT15, MIR4522, TBC1D3P5, CDRT15P1, TBC1D26, TOP3A, CDRT15P2, MTRNR2L1, TPTE2, ITGAV, TRIM16, GRAPL, TRGV3, SACK1G, SLC5A10, ZC3H15, PIGL, GRAP, FAM171B, FOXO3B, OR4C12,
TRIM16L, TBC1D28, LOC440040, CD58, OR4C13, IGSF3, ZNF286B, FAM27E5, UBBP4, FLJ36000, USP22, LINC02693, DHRS7B, TMEM11, KCNJ12, LINC01563, MAP2K3, NCOR1, ADORA2B, PRPSAP2, CDRT7, CDRT4, ZSWIM7, TVP23C, TENT5C,
NOVA1, MIR4731, TVP23B, TVP23C-CDRT4, FBXW10, TTC19, CCDC144NL, LINC00645, FLJ44511, LOC442497, LRRC4C, FAM20C, PDGFA, PMP22, TEKT3, PRKAR1B, PARD3, CCDC144CP, EPN2-AS1, ALDH3A1, CDRT15L2, KRT16P3, EPN2-IT1, LGALS9B, SLC47A2,
LINC00265, SPECC1, ULK2, EPN2, LOC100287072, AKAP10, RNF112, MAPK7, B9D1, MFAP4, MIR1180, DPY19L1P1, NT5C3A, LINC00525, PKD1L1-AS1, FKBP9, BBS9, SLC47A1, RP9, SNORA59A, LINC02902, PCAT1, MIR548AR, SNORD65, AVL9,
ALDH3A2, TNS3, UPP1, SUN3, C7orf57, PKD1L1, HUS1, SNORA9, ABCA13, MIR1206, NPAS3, MIR1208, MIR1207, MIR1205, SNORD77, BZW2, RALYL, LINC02912, CCAT1, NDRG1, POU5F1B, CCN4, SLA, HPYR1, DNAAF11,
BRD9, PHF20L1, TMEM71, KCNQ3, TG, SHANK2, SNORD112, MIR1204, PVT1

Low copy number (23):
ZNG1C FOXD4L3 MYCBP2 PSG9 NXF3 TCEAL7 TCEAL5 TCEAL8 BEX1 BEX2 BEX4 TCEAL9 BEX3 MIR4509-1 OR52N5 ZNF737 AMY2A AMY1A ZNF826P PSG4 LOC284344 OR52N1 BTNL3
